Organism: Homo sapiens
Source: miEAA, miRPathDB GO Biological process mature

microRNAs (2):
- hsa-miR-1-3p
- hsa-miR-23a-3p

microRNA set: actin-myosin filament sliding
